Relations of Homo sapiens FAM219B in curated interaction databases, through Pathway Commons

FAM219B interacts with AP1M1 (IntAct/BioGRID) [PMID 32296183]; CDK5RAP1 (BioGRID) [PMID 33961781]; COA7 (BioGRID) [PMID 33961781]; DPH1 (BioGRID) [PMID 33961781]; DPH2 (IntAct/BioGRID) [PMID 26186194, 28514442, 33961781]; ELAVL1 (BioGRID) [PMID 19322201]; ELP1 (BioGRID) [PMID 26186194, 33961781]; ELP2 (IntAct/BioGRID) [PMID 26186194, 28514442, 33961781]; ELP3 (IntAct/BioGRID) [PMID 26186194, 28514442, 33961781]; FHIP2A (IntAct) [PMID 34882091]; HOXA1 (IntAct/BioGRID) [PMID 32296183]; KLHL13 (BioGRID) [PMID 33961781]; KLHL26 (BioGRID) [PMID 33961781]; KLHL9 (BioGRID) [PMID 33961781]; LAMTOR1 (BioGRID) [PMID 34079125]; MEOX2 (BioGRID) [PMID 32296183]; MTCH2 (IntAct/BioGRID) [PMID 26186194, 28514442, 33961781]; NISCH (BioGRID) [PMID 33961781]; PICK1 (IntAct/BioGRID) [PMID 32296183]; SPAG9 (IntAct/BioGRID) [PMID 26186194, 28514442, 33961781]; TRMU (IntAct/BioGRID) [PMID 26186194, 28514442, 33961781].